Organism: Homo sapiens
Source: Enrichr library DisGeNET
Set type: genes associated with a disease
Resource: https://www.disgenet.org

Genes (111):
- SEPTIN3
- ABO (ABO, alpha 1-3-N-acetylgalactosaminyltransferase and alpha 1-3-galactosyltransferase)
- ACE2 (angiotensin converting enzyme 2)
- ACKR1 (atypical chemokine receptor 1 (Duffy blood group))
- ALKBH1 (alkB homolog 1, histone H2A dioxygenase)
- ANGPT1 (angiopoietin 1)
- ANXA5 (annexin A5)
- APOB (apolipoprotein B)
- APOE (apolipoprotein E)
- APRT (adenine phosphoribosyltransferase)
- ARFIP1 (ARF interacting protein 1)
- ATN1 (atrophin 1)
- ATP8B1 (ATPase phospholipid transporting 8B1)
- BCL2 (BCL2 apoptosis regulator)
- BPIFB1 (BPI fold containing family B member 1)
- CACNA1E (calcium voltage-gated channel subunit alpha1 E)
- CAP1 (cyclase associated actin cytoskeleton regulatory protein 1)
- CAPG (capping actin protein, gelsolin like)
- CASP1 (caspase 1)
- CASP5 (caspase 5)
- CAV1 (caveolin 1)
- CAV3 (caveolin 3)
- CAVIN1 (caveolae associated protein 1)
- CCL8 (C-C motif chemokine ligand 8)
- CCN2 (cellular communication network factor 2)
- CD44 (CD44 molecule (IN blood group))
- CD46 (CD46 molecule)
- CD55 (CD55 molecule (Cromer blood group))
- CFTR (CF transmembrane conductance regulator)
- CHRM1 (cholinergic receptor muscarinic 1)
- COX8A (cytochrome c oxidase subunit 8A)
- CSF2 (colony stimulating factor 2)
- CTBS (chitobiase)
- CTSD (cathepsin D)
- CXCL8 (C-X-C motif chemokine ligand 8)
- CYLD (CYLD lysine 63 deubiquitinase)
- CYP11A1 (cytochrome P450 family 11 subfamily A member 1)
- CYP19A1 (cytochrome P450 family 19 subfamily A member 1)
- CYP27A1 (cytochrome P450 family 27 subfamily A member 1)
- CYP2B6 (cytochrome P450 family 2 subfamily B member 6)
- EFEMP2 (EGF-like fibulin extracellular matrix protein 2)
- EGF (epidermal growth factor)
- EGFR (epidermal growth factor receptor)
- ENO1 (enolase 1)
- ERBB2 (erb-b2 receptor tyrosine kinase 2)
- ESR1 (estrogen receptor 1)
- F9 (coagulation factor IX)
- FDX1 (ferredoxin 1)
- GFAP (glial fibrillary acidic protein)
- GLB1 (galactosidase beta 1)
- GLP1R (glucagon like peptide 1 receptor)
- HGF (hepatocyte growth factor)
- HIVEP1 (HIVEP zinc finger 1)
- HSD17B1 (hydroxysteroid 17-beta dehydrogenase 1)
- ICAM1 (intercellular adhesion molecule 1)
- IDO1 (indoleamine 2,3-dioxygenase 1)
- IGF2 (insulin like growth factor 2)
- IL1B (interleukin 1 beta)
- IL6 (interleukin 6)
- KIT (KIT proto-oncogene, receptor tyrosine kinase)
- KLK3 (kallikrein related peptidase 3)
- LEP (leptin)
- LHCGR (luteinizing hormone/choriogonadotropin receptor)
- MAP1LC3A (microtubule associated protein 1 light chain 3 alpha)
- MBL2 (mannose binding lectin 2)
- MBP (myelin basic protein)
- MFT2 (Trichoepithelioma, multiple familial, 2)
- MIR146A (microRNA 146a)
- MIR155 (microRNA 155)
- MIR335 (microRNA 335)
- MMP9 (matrix metallopeptidase 9)
- NAGLU (N-acetyl-alpha-glucosaminidase)
- NBAS (NBAS subunit of NRZ tethering complex)
- NHERF1 (NHERF family PDZ scaffold protein 1)
- NHERF2 (NHERF family PDZ scaffold protein 2)
- NLRP3 (NLR family pyrin domain containing 3)
- NT5E (5'-nucleotidase ecto)
- NTF4 (neurotrophin 4)
- PCYT1B (phosphate cytidylyltransferase 1B, choline)
- POMC (proopiomelanocortin)
- PRG2 (proteoglycan 2, pro eosinophil major basic protein)
- PROM1 (prominin 1)
- PRSS8 (serine protease 8)
- PSEN1 (presenilin 1)
- PTH (parathyroid hormone)
- PTHLH (parathyroid hormone like hormone)
- PYCARD (PYD and CARD domain containing)
- S100A8 (S100 calcium binding protein A8)
- SCN7A (sodium voltage-gated channel alpha subunit 7)
- SERPINA3 (serpin family A member 3)
- SLC35G1 (solute carrier family 35 member G1)
- SLC39A6 (solute carrier family 39 member 6)
- SLC5A1 (solute carrier family 5 member 1)
- SLC6A16 (solute carrier family 6 member 16)
- SLC9A3 (solute carrier family 9 member A3)
- SNRNP35 (small nuclear ribonucleoprotein U11/U12 subunit 35)
- SOD1 (superoxide dismutase 1)
- SPINK1 (serine peptidase inhibitor Kazal type 1)
- STAR (steroidogenic acute regulatory protein)
- STS (steroid sulfatase)
- TGFB1 (transforming growth factor beta 1)
- TM7SF2 (transmembrane 7 superfamily member 2)
- TNMD (tenomodulin)
- TRAF3 (TNF receptor associated factor 3)
- TRPC1 (transient receptor potential cation channel subfamily C member 1)
- TYRP1 (tyrosinase related protein 1)
- VEGFA (vascular endothelial growth factor A)
- VIP (vasoactive intestinal peptide)
- VPS54 (VPS54 subunit of GARP complex)
- WARS1 (tryptophanyl-tRNA synthetase 1)
- XYLT2 (xylosyltransferase 2)

Gene list: Cholera
